regulation of translation
Pseudomonas aeruginosa PAO1, Gene Ontology annotations

Any process that modulates the frequency, rate or extent of the chemical reactions and pathways resulting in the formation of proteins by the translation of mRNA or circRNA.

Identifier: GO:0006417
Synonyms: regulation of protein anabolism; regulation of protein biosynthesis; regulation of protein formation; regulation of protein synthesis
Parent terms: is a post-transcriptional regulation of gene expression; is a regulation of protein metabolic process
Regulates: regulates translation
Child terms with annotated genes: regulation of translational initiation (2); regulation of translational elongation (2); regulation of translational termination (1); translational readthrough (2); negative regulation of translation (6); positive regulation of translation (3); regulation of translation, ncRNA-mediated (1)
Aspect: biological process
Evidence codes: IBA biological aspect of ancestor; IDA direct assay; IEA electronic annotation

Genes annotated directly (3):
- hfq (RNA-binding protein Hfq): involved in, IDA PMID:24945892
- rplA (50S ribosomal protein L1): involved in, IBA
- rplD (50S ribosomal protein L4): involved in, IBA

Genes annotated directly: involved in, IEA (4):
efp, himA, himD, rmf

Further genes annotated to more specific terms (12):
- PA0168 (hypothetical protein)
- PA4595 (ABC transporter ATP-binding protein)
- rplM (50S ribosomal protein L13)
- selB (selenocysteine-specific elongation factor)
- pmpR (transcriptional regulator PmpR)
- PA4005 (hypothetical protein)
- accD (acetyl-CoA carboxylase carboxyltransferase subunit beta)
- selA (selenocysteine synthase)
- PA4463 (hypothetical protein)
- rsmA (carbon storage regulator)
- lepA (elongation factor 4)
- prfC (peptide chain release factor 3)
